Organism: Xenopus laevis
Source: Alliance of Genome Resources disease annotations
Evidence codes: IEA electronic annotation

Associated genes (2):
- fgfr3.S (fibroblast growth factor receptor 3 (achondroplasia, thanatophoric dwarfism) S homeolog): implicated via orthology, IEA based on FGFR3 (Hsa)
- fgfr3.L (fibroblast growth factor receptor 3 (achondroplasia, thanatophoric dwarfism) L homeolog): implicated via orthology, IEA based on FGFR3 (Hsa)

Disease: Crouzon syndrome-acanthosis nigricans syndrome
A syndrome characterized by Crouzon-like features, premature synostosis of cranial sutures, and acanthosis nigricans that has material basis in heterozygous missense mutation in the FGFR3 gene on chromosome 4p16.
Identifier: DOID:0111161
Synonyms: CAN; Crouzon-dermoskeletal syndrome; Crouzonodermoskeletal Syndrome; Crouzon syndrome with acanthosis nigricans
Parent terms: is a autosomal dominant disease; is a syndrome; is a Crouzon syndrome; is a acanthosis nigricans
